Set: p53dependent
Species: Homo sapiens
Database: Harmonizome dataset GeneRIF Biological Term Annotations
Set type: biological term
Association: gene-biological term associations from literature-supported statements describing functions of genes
Measurement: association by literature curation

Genes (250):
POLB, MSLN, KIF2C, UNC5D, TNFSF10, RPA1, CHD5, AKT1, NUCLEOLIN, RPL11, EIF4E, CDKN2B, SERPINB5, PRKN, SCN3B, MCL1, GDF15, GNL3, NOX4, DAPK1, SLCO1B3, PLIN2, BNIP3L, RRM2B, HAX1,
RGCC, NOTCH1, CCNA1, APEX1, TNFRSF10B, BOK, ASAH1, H1-2, PLK4, KLF6, SPRR2A, SIAH1, IER3, ING2, HIF1A, MDH1, GPX2, MIR34A, TNFRSF6B, CRYAB, FBXO7, THBS1, KAT5, HIPK2, TRIM3,
CFLAR, CCND1, BIRC5, BRD7, BCL6, SERPINE1, MIR125A, LMO3, USP7, NR2E3, CD93, KLF2, SUSD6, MIR1204, HUWE1, SKP2, TOPORS, UNC5A, MED1, AGAP2, CUL7, OGG1, BID, PMAIP1, GFOD3P,
MIR125B1, TAF3, CDK1, DUSP11, BCL11B, PCNA, MIR22, ITGAV, PLK1, USP42, E2F7, TARDBP, CHEK1, JUN, DDIT4, HMMR, CCR5, PSAP, TP53, IGF1, HSPA1A, ID1, RPL23, TERT, EIF2A,
PSEN1, BARD1, HES6, RPS19, CASP10, CASP3, FOXP3, MYO6, SEPHS1, TNF, ARRB2, PHF1, ZNHIT1, FAS, STAG1, BCL2, LOC401131, UTRN, SPAG5, MFN2, MIF, FGFR2, ADAM17, PRDX1, EGR2,
XRCC5, NPM1, CNOT6, CPEB1, CREBBP, NTN1, SENP2, AURKA, MDM4, PPP2R5C, PPARG, CUL9, S100A6, CNOT6L, STK11, PROX1, SNCA, AXIN1, BAX, CCNB1, DDB2, CDKN3, NAA30, MMP2, DCC,
PTTG1, STK4, SIRT1, E4F1, PAX3, IGFBP5, TERF2, PLK3, NOC2L, CTNNB1, UBE3A, MLXIPL, SLC6A6, NTRK1, S100A14, PSEN2, CASP7, MKRN1, PPM1D, ZFP36L2, BUB1, ATG7, FOS, UBXN2A, HRAS,
IFNG, PLK2, PPP4C, MCM6, SIK1, DCUN1D1, PRDX2, AURKB, ADRA1D, SNCB, NMNAT2, ITGB3, PVT1, ING1, XPC, NAA35, TNFRSF10A, RIT1, DRAM1, KMT2C, RUNX1, SHISA5, E2F1, PABPN1, CDK5RAP3,
ATF3, NCOR2, TAP1, FXN, PIM1, CDKN1A, PRNP, CDKN2A, CCL2, PARP1, TP73, PML, KDM4A, MEG3, PSENEN, GLI3, CDK2, LAMTOR1, GADD45A, DNAJB1, RNF128, CD40, PATZ1, CASP8, PLD1,
NR3C1, HDAC3, TRIAP1, TP63, PRKCE, STX6, MTOR, APP, BHLHE40, ABCC1, NCSTN, BACH1, SMC3, H3-4, RELA, RPL37, CENPA, DUOX2, MDM2, TAF1, DHCR24, VEGFA, BBC3, DELEC1, NLRC4
